peptidyl-arginine methylation, to asymmetrical-dimethyl arginine
Homo sapiens, Harmonizome dataset GO Biological Process Annotations

The process of methylation of peptidyl-arginine to form peptidyl-N(omega),N(omega)-dimethyl-L-arginine. (Gene Ontology, GO_0019919)

Link: http://amigo.geneontology.org/amigo/term/GO:0019919
Set type: biological process
Association: gene-biological process associations from curated gene annotations
Measurement: association by literature curation

Genes (7):
- CARM1 (coactivator associated arginine methyltransferase 1)
- PRMT1 (protein arginine methyltransferase 1)
- PRMT2 (protein arginine methyltransferase 2)
- PRMT3 (protein arginine methyltransferase 3)
- PRMT6 (protein arginine methyltransferase 6)
- PRMT7 (protein arginine methyltransferase 7)
- PRMT8 (protein arginine methyltransferase 8)
